# REACTOME_TRANSLATION

Organism: Mus musculus
Source: MSigDB 2026.2.Mm, Reactome pathways

Translation

Members (299):
Psmc2, Psmc3, Rps10, Mrpl51, Rps15, Mrps22, mt-Nd6, Eif4e, Ptcd3, Psmc5, Mrps14, Mrps34, Rplp0, Rps25, Gm6133, Eif2s2, Srp68, Mrpl40, Oxa1l, Eif3c, Rpl9, Eif2b2, Mrps18a, Mrpl10, Rps9,
Eral1, Rpl7, Psmd3, Mrrf, Pelo, mt-Atp6, Eif3a, Pabpc1, mt-Nd1, Gspt2, Psma5, Uba52rt, Eif4h, Eif3e, Eif3h, Rpl15, Eif3j1, Psmd6, Mrpl38, Mrpl49, Mrpl3, Mrpl48, Mrps6, Ppa1, Rps11,
Eif5, Ascc3, Psma2, Mrpl52, Rpl32, Mrpl39, Tcf25, mt-Nd3, Rpl37a, Etf1, Aurkaip1, Eif3m, Rps27l, Mrpl24, Rpl36al, Mrps33, Mrps2, Mrpl33, Rps3, Mrps24, Mtrf1l, Rpl34, Mrpl37, Mrpl44, Eif2s1,
Rpl8, Eif3j2, Ube2d2a, Mrpl55, Rps4x, Mrpl19, mt-Cytb, Mrps5, Mrpl57, Rps7, Rpl4, Rps12, Psmb3, Eif3g, Mrpl16, Nemf, Rpl31, Mrps30, Eif1ax, Zfp598, Mrpl54, mt-Co2, Mrps15, Mrpl2, Mrpl50,
Mrps10, Rpl27a, Mrps25, mt-Nd4l, Rplp2, Rpl12, Rpl18a, mt-Nd5, Rps28, Eif4a2, Abce1, Mrpl36, Srp9, Mrpl46, Rps27rt, Rpl36-ps4, Rps23, Mrpl12, Rpl22, Psmc1, Psmb4, mt-Co1, Mrpl13, Rps27, Rpl13a,
Rps24, Eef2, Mrpl15, Psmb2, Mrpl43, Rps13, Mrpl42, Rpl10l, Mrps11, mt-Atp8, Rps27a, Ndufab1, mt-Nd2, Eloc, Rpl3l, Mrpl11, Mrps27, Psmb1, Mrps7, Mrpl9, Ascc2, Rps8, Mrpl1, Eif2b5, Rps29,
Rps18, Psmd8, Psmd11, Eef1a1, Mief1, Rpl23a, Mrpl47, Rps2, Rps6, Fau, Psma4, Gm6525, Rps16, mt-Co3, Psmd14, Srp19, Rpl37, Mrpl14, Rpl35rt, Rpl10-ps3, Eif3i, Rpl10, Eif2b1, Rpl14, Rps14,
Gfm1, Eef1g, Psmd7, Psmd1, Mrpl27, Psma3, Eif3d, Mrpl30, Mrps35, Eif2b3, Gadd45gip1, Apeh, Trmt112, Mrpl4, Mrpl21, Mrpl28, Rpl26, Mrpl17, Elob, N6amt1, Eif3l, Rplp1, Rpsa, Dap3, Rpl18,
Klhdc10, Rps17, Eif4g1, Psmb6, Mrps18c, Psmd12, Ube2d1, Rpl11, Rpl5, Mrps31, Rpl39, Mrpl35, Rps15a, Eif5b, Eif3k, Rpl22l1, Eif3b, Rpl19, Eif2b4, Mrpl23, Srp72, Eif2s3x, Psmd2, Rpl36a-ps1, mt-Nd4,
Psma7, Mrpl58, Chchd1, Psmb5, Mrps9, Rps26, Rpl35a, Rpl39l, Srp54a, Mrps36, Srp14, Adrm1, Mrps21, Cul2, Mrps28, Rpl28, Psmc6, Eif4a1, Eef1d, Eif3f, Rps5, Psmb7, Eef1b2, Rps20, Ppa2,
Mrpl53, Eif4b, Mrps16, Rpl3, Rpl29, Rpl21, Mrpl22, Mrps26, Mrps23, Mrpl34, Psmc4, Rps21, Gspt1, Gfm2, Rpl30, Eif4ebp1, Rpl35, Mrpl20, Psma6, Mrps12, Rpl23, Trip4, Rps3a1, Mrpl18, Rpl13,
Uba52, Mrpl41, Ltn1, Mrps17, Rchy1, Mrpl45, Rpl6, Rpl36a, Ubb, Rbx1, Rpl27, Psmd13, Mrpl32, Psma1, Rpl38, Rpl24, Malsu1, Srp54b, Rps19, Mtrf1, Ube2d3, Hbs1l, Mrps18b, Ubc

Exact source: R-MMU-72766
